Organism: Bos taurus
Source: Gene Ontology annotations
Aspect: biological process
Evidence codes: IBA biological aspect of ancestor; IEA electronic annotation; ISS sequence or structural similarity

Genes annotated directly (5):
- BTC (betacellulin): involved in, IBA
- CD28 (CD28 molecule): involved in, IEA; ISS
- DMRT1 (doublesex and mab-3 related transcription factor 1): involved in, ISS; IEA
- EREG (epiregulin): involved in, IBA; IEA
- IGF2 (insulin like growth factor 2): involved in, IBA

Genes annotated directly: involved in, IEA (6):
LRP5, IGF1, EDN1, PDGFRB, IL1B, NUP62

Further genes annotated to more specific terms (12):
A0A3Q1M862 ANAPC11 ANAPC5 ANAPC7 CDC20 CDC23 CUL3 NSMCE2 PLK1 RB1 SKA1 SKA3

GO term: positive regulation of mitotic nuclear division
Any process that activates or increases the frequency, rate or extent of mitosis.
Identifier: GO:0045840
Synonyms: positive regulation of mitosis; up regulation of mitosis; up-regulation of mitosis; upregulation of mitosis
Parent terms: is a regulation of mitotic nuclear division; is a positive regulation of nuclear division; is a positive regulation of cell cycle process
Regulates: positively regulates mitotic nuclear division
Child terms with annotated genes: positive regulation of mitotic metaphase/anaphase transition (12)
